Organism: Homo sapiens
Source: DisGeNET, all sources
Class: Disease or Syndrome

Score 0.3 or more (16):
FGFR2, TWIST1, ERF, ZIC1, BMP2, EFNB1, EZH2, FGFR1, SMAD6, NELL1, TCF12, BBS9, IFT122, WDR35, ALX4, FREM1

Score 0.1 to 0.3 (5):
- POR (cytochrome p450 oxidoreductase)
- MASP1 (MBL associated serine protease 1)
- RECQL4 (RecQ like helicase 4)
- SEC24D (SEC24 homolog D, COPII component)
- RAB23 (RAB23, member RAS oncogene family)

Score below 0.1, mostly text-mined (4):
- FGF2 (fibroblast growth factor 2)
- GLI3 (GLI family zinc finger 3)
- MAP2K2 (mitogen-activated protein kinase kinase 2)
- PTCH1 (patched 1)

Disease: Synostotic Posterior Plagiocephaly
UMLS: C1833340
